protein deacetylation (GO:0006476)
Drosophila melanogaster, FlyEnrichr library GO Biological Process 2018

Set type: genes annotated to a Gene Ontology biological process

Genes (16):
Brms1 CG14220 CG1620 ebi HDAC1 HDAC3 HDAC4 HDAC6 MRG15 msl-3 MTA1-like Sin3A Sirt1 Sirt2 Sirt4 Sirt6
